Organism: Canis lupus familiaris
Source: Gene Ontology annotations
Aspect: biological process
Evidence codes: IBA biological aspect of ancestor; IEA electronic annotation

Genes annotated directly (2):
- BLOC1S3 (biogenesis of lysosomal organelles complex 1 subunit 3): involved in, IBA; IEA
- RAB38 (RAB38, member RAS oncogene family): involved in, IBA

Genes annotated directly: involved in, IEA (4):
RAB32, CD63, BLOC1S5, ANKRD27

GO term: endosome to melanosome transport
The directed movement of substances from endosomes to the melanosome, a specialised lysosome-related organelle.
Identifier: GO:0035646
Parent terms: is a endosome to pigment granule transport
